Organism: Bos taurus
Source: Gene Ontology annotations
Aspect: cellular component
Evidence codes: IDA direct assay; IEA electronic annotation

Genes annotated directly (1):
- CTBP2 (C-terminal binding protein 2): is active in, IDA PMID:11163272

Genes annotated directly: is active in, IEA (4):
ATP2B2, CPLX3, DAG1, PACSIN1

GO term: photoreceptor ribbon synapse
A ribbon synapse between a retinal photoreceptor cell (rod or cone) and a retinal bipolar cell. These contain a plate-like synaptic ribbon.
Identifier: GO:0098684
Parent terms: is a ribbon synapse
